PD182859
Homo sapiens, Probes & Drugs

Targets (16):
- GABRA1 (gamma-aminobutyric acid type A receptor subunit alpha1): biochemical pActivity 7.8
- GABRD (gamma-aminobutyric acid type A receptor subunit delta): biochemical pActivity 7.8
- GABRA2 (gamma-aminobutyric acid type A receptor subunit alpha2): biochemical pActivity 7.8
- GABRA4 (gamma-aminobutyric acid type A receptor subunit alpha4): biochemical pActivity 7.8
- GABRG1 (gamma-aminobutyric acid type A receptor subunit gamma1): biochemical pActivity 7.8
- GABRE (gamma-aminobutyric acid type A receptor subunit epsilon): biochemical pActivity 7.8
- GABRB2 (gamma-aminobutyric acid type A receptor subunit beta2): biochemical pActivity 7.8
- GABRB1 (gamma-aminobutyric acid type A receptor subunit beta1): biochemical pActivity 7.8
- GABRQ (gamma-aminobutyric acid type A receptor subunit theta): biochemical pActivity 7.8
- GABRP (gamma-aminobutyric acid type A receptor subunit pi): biochemical pActivity 7.8
- GABRG3 (gamma-aminobutyric acid type A receptor subunit gamma3): biochemical pActivity 7.8
- GABRA6 (gamma-aminobutyric acid type A receptor subunit alpha6): biochemical pActivity 7.8
- GABRG2 (gamma-aminobutyric acid type A receptor subunit gamma2): biochemical pActivity 7.8
- GABRA3 (gamma-aminobutyric acid type A receptor subunit alpha3): biochemical pActivity 7.8
- GABRB3 (gamma-aminobutyric acid type A receptor subunit beta3): biochemical pActivity 7.8
- GABRA5 (gamma-aminobutyric acid type A receptor subunit alpha5): biochemical pActivity 7.8
